# spermatogenic failure 86

Organism: Drosophila melanogaster
Source: Alliance of Genome Resources disease annotations
Evidence codes: IEA electronic annotation

A spermatogenic failure characterized by acrosomal defects of the spermatozoa, resulting in oocyte activation deficiency and fertilization failure, that has material basis in homozygous or compound heterozygous mutation in the ACTL7A gene on chromosome 9q31.3.

Associated genes (1):
- Arp53D (Actin-related protein 53D): implicated via orthology, IEA based on ACTL7A (Hsa)

Identifier: DOID:0070585
Synonyms: SPGF86
Parent terms: is a autosomal recessive disease; is a spermatogenic failure
